# laryngostenosis

Organism: Rattus norvegicus
Source: Rat Genome Database disease ontology annotations
Evidence codes: ISO sequence orthology

Developmental or acquired stricture or narrowing of the LARYNX. Symptoms of respiratory difficulty depend on the degree of laryngeal narrowing.

Genes annotated directly (1):
- Dync2h1 (dynein cytoplasmic 2 heavy chain 1): ISO from ClinVar PMID:19442771

Identifier: DOID:11527
Synonyms: acquired laryngeal stenoses; Acquired Laryngeal Stenosis; Acquired Subglottic Stenoses; Acquired Subglottic Stenosis; Congenital Subglottic Stenoses; Congenital Subglottic Stenosis
Parent terms: is a laryngeal disease; is a Respiratory System Abnormalities
